Atorvastatin ADME
Homo sapiens, Harmonizome dataset Reactome Pathways 2024

Link: https://reactome.org/PathwayBrowser/#/R-HSA-9754706
Set type: pathway
Association: protein-pathway associations from curated pathways
Measurement: association by literature curation

Genes (9):
ABCB1, ABCC2, CYP3A4, PON1, PON3, SLCO1B1, SLCO1B3, SLCO2B1, UGT1A3
